# CT antigen family 47 (CT47)

Organism: Homo sapiens
Source: HGNC gene groups

Members (14):
CT47A1, CT47A10, CT47A11, CT47A12, CT47A2, CT47A3, CT47A4, CT47A5, CT47A6, CT47A7, CT47A8, CT47A9, CT47B1, CT47C1

Identifier: HGNC group 1850
